r3 part of ventral lateral lemniscal nucleus
Mus musculus (genes given as human orthologs), Harmonizome dataset Allen Brain Atlas Adult Mouse Brain Tissue Gene Expression Profiles

Set type: tissue
Association: gene-tissue associations by differential expression of gene across tissues
Measurement: gene expression by in situ hybridization

High expression (740):
LRRC14B, CIDEA, RPRD2, GRAP, BUD23, CHCHD2, STAT2, PRRT4, GABRP, CYB5D1, POMT1, MAK16, TCF15, MOGS, BRIX1, ARHGEF18, MBTD1, SLC7A2, TUBA1B, TPD52L3, TSEN2, MTA2, AP4B1, TMEM150B, KCNQ4,
PWWP2B, BLOC1S6, REG3A, SNRNP35, TRAF1, DNMT3L, TRAPPC2, MINDY2, TBC1D2, ERICH1, USP25, TEPSIN, CBY2, MAP1B, MVB12B, DYNLT1, TSKS, PPL, RNASEH2C, FCHSD1, PHOSPHO1, G6PC2, TMEM207, ICAM4, KLF12,
FSAF1, WDR41, GFRA4, GET3, XKR6, AREG, DTX3L, ZMAT5, CUEDC2, TGM1, CCDC198, LSM4, FAM78A, PLIN5, SLC7A10, C11orf52, ASPRV1, KLHDC9, CADM4, ST6GALNAC1, CDCA7, ARL14EPL, TNNI3, STYXL1, INO80D,
FKBP11, GXYLT1, HMG20B, UBE2M, KCNH6, C19orf81, PCYT2, SGCA, PRELID3B, UBE3D, RNF113A, DNAJC15, TPGS1, GTSF1L, NSUN2, UFD1, OR51I1, WNK1, MPV17L2, MUTYH, KDM2B, LGMN, MOCS3, SH3BP1, NOL12,
SLC29A2, DDX51, LIPM, NGDN, RND3, TEX55, ZNF839, TEX26, LYZL4, CBR1, RDH14, ZNF335, WDR5B, PSMG1, ZNF800, CRIPTO, ABCC10, ZFP30, RNASEH2A, GCGR, TMEM50B, AGPS, GDF2, CCDC70, ENTPD7,
RASSF6, KCTD15, PFN3, TEAD4, KIF3B, VANGL2, POLR3D, ARMCX1, MTIF3, DPPA4, ABCA2, SMG9, SOWAHD, NOP14, RNASE13, ABCA6, EPPIN-WFDC6, GSTM4, HSD17B2, CDCP2, METTL13, TXNL4A, KCNRG, TCIRG1, DLGAP5,
RCBTB1, MRPL12, PROSER1, CAVIN3, IL23A, TSLIG3C, ACE2, COPE, HSPB2, CAPRIN1, GARS1, AQP9, STK24, UPF3B, MALSU1, AGMAT, RBM46, CYREN, FLNC, STAR, FGD6, TLR6, NEUROG1, MACROD1, KATNIP,
ADAMTS7, DMAP1, LDHC, TMEM213, SIMC1, LAMA5, HFE, RAB8A, TOPBP1, ECHDC1, DAZAP2, RWDD1, NUDT7, OGFOD2, OSBP, CAPZB, CPA2, NEDD9, EML4, FLT4, ALG8, TIMM9, TJAP1, CCDC87, LITAF,
CDV3, FAT1, TTN, RPS6KB1, NDUFB4, NABP1, BORA, ELMO1, ACTC1, APOH, LZTS2, LYPLA2, FBXL18, ARHGEF10, METTL14, NIPBL, NEK5, ESRP2, NR1D2, MRPL21, PKMYT1, COX4I1, OMA1, RGL2, GTF2F2,
USP20, ZFAND2A, MRPS22, CFAP221, KASH5, YTHDF3, DNAJB8, BPGM, MAP3K9, SNX20, ITPKB, SERPINB1, KLK8, NARS1, MIEN1, IAPP, STAM, SPDYA, TIGD3, DET1, NINJ2, DHDH, ETFBKMT, COL13A1, KAT2B,
RABL3, GPSM1, PPP1R14A, FANCI, ATP1B3, SEC14L4, ATXN7L2, COX5A, TMCC2, TMEM234, ZGRF1, MAP2K6, VAX2, RECQL, GDAP2, P2RY2, RXRB, ACER2, PAIP2B, SAP30L, NTMT1, LY6G6D, SCN3A, PPP1R3G, TUBB4A,
VIRMA, LRRIQ4, ATP1B1, LRRC61, LETM2, BTF3L4, ENPP6, CPT1B, CHD6, PRAF2, STK10, RARRES1, CSF2RA, DIS3, GRM8, KRT25, HOXD9, GZMH, TMCO6, CEND1, DNAI7, ATP10B, QTRT2, MRPL51, MSR1,
ANAPC1, FES, VILL, TRNP1, CARNS1, SYNJ2, ACOXL, SECISBP2, BCL7B, TMPRSS11F, UBE4A, NFASC, TRAPPC1, B3GALT4, INTS1, S100A14, MAP3K13, CASP14, ARMCX2, RUBCN, UQCRHL, GOLT1A, FGF1, B3GNT7, DMRT3,
PHLDA2, MTRR, ABCD1, WDR91, FLYWCH1, TREH, MAPK8IP2, CD2AP, NUTF2, SLC27A3, WDR75, TTYH2, GFPT2, BFAR, GALK1, KCNE4, RNMT, OR51T1, FAM168B, HAPLN4, RFC1, VWCE, SUPV3L1, RABEPK, LIME1,
EHMT2, MME, ZNF263, SCAMP2, PEDS1, SALL1, OR8H1, ATP6V1B1, CNTNAP1, HIGD1A, NDUFAB1, TNK2, CD200R1, DCP2, RBL1, FAABTP, SLC2A8, GRHPR, PFKFB2, HIBCH, SYK, SLC35C1, RAP1GAP2, PEX13, TSFM,
ARB2A, HYCC1, OR7C1, DNAJC24, TRMT5, SLC19A3, LBH, MAB21L1, ABCA3, DGKK, SLC27A4, CKM, RAG2, MATN1, LCK, TEDC2, ZC3HAV1, ZFYVE1, COQ10A, CCDC181, SEC11C, ASB12, SLC4A9, RPL37, MPST,
MAP7, TRNT1, BEND5, EFR3A, TUSC1, MRTO4, PRSS23, BCL2L15, TMPRSS5, CEP290, C10orf88, FBXO32, TMEM14C, SKP1, CDC25A, PCSK9, KCNJ14, TOP1MT, SMURF1, VPS53, RIOK2, RPL13, CASKIN2, PMS2, ZSCAN21,
POPDC3, ZCCHC2, SKA2, IPPK, THRSP, C9orf72, NME1, TMEM102, ADAMTSL3, CHST9, VPS37A, EDF1, DUS1L, EIF1AX, ZNF2, UPK3BL1, C8A, CGRRF1, WEE2, ALPG, SCRT1, SCRT2, GNMT, KLK7, TOR1AIP2,
UCKL1, TMPRSS12, RIPK1, MROH6, ZNF449, SMAD2, PRKCI, HAPSTR1, CCR3, AKAP10, OSBPL6, SCRN2, WWP1, MS4A6A, EID3, IL17RB, NCAPH2, NOL9, EP400, ANTXR2, USP6NL, DNAAF5, LHFPL4, TOB2, CPLX4,
NR1H3, MYLK, SMYD1, MYO18A, TMEM106A, KLHL24, HAGH, TMEM86B, SALL2, NAA10, EIF2B4, AKAP14, PARVG, SMARCE1, MRPS9, TSPAN17, CD2, RARS1, KCNJ16, CDK2AP1, ITPRIP, KNSTRN, DIAPH1, H2AZ1, RIOX1,
CCDC9B, CDK15, SCN4A, GUCD1, NDUFA5, CDC42EP1, EIF1AD, ALS2CL, FTSJ1, WDR72, LOC390937, SNTB2, APOBEC2, PTGDR2, TMEM219, WWC2, PNPLA2, MEF2B, CRTAC1, CYCS, TRADD, GSR, RABGEF1, TRMT10C, THY1,
CCDC66, ATP5MG, PMP22, OLFML2B, GHITM, YWHAZ, TATDN1, S100A16, MPC2, BRWD3, GYS1, ZNF770, TSEN15, CLPB, AWAT2, RPS4Y1, HES6, RPS20, CISD2, APOBEC3B, C2orf76, BDKRB1, RSL1D1, KRT13, TMEM215,
LDLRAP1, RASGRP4, HTRA4, TBC1D8B, TARS2, PAFAH1B1, HTRA3, TINAGL1, NME6, VEZF1, SLC25A30, BLVRA, NDUFV2, CCDC110, TEN1, MAT1A, ZNF106, EXOSC5, CDC5L, NDRG1, LLPH, PFN2, TMIGD1, IL12B, HECA,
PADI2, ABCA5, CREB3L2, RNASE4, EVC2, GPAA1, UBE2F, FASTK, CRYGD, FAM221B, LRRC75B, ARHGAP35, LIPF, PAQR4, SHISAL2B, PIPOX, DUSP22, RBM18, SYT15, TMEM147, OR4B1, VEGFB, SEPTIN6, INCA1, ZDHHC3,
PICALM, GNAT1, MSL2, LRBA, GJB1, RRN3, ANKRD33, DNAJC18, PRMT3, MPLKIP, RSAD1, ZNF420, DNAJC8, MRPL47, MTHFD1L, MPND, VWA1, SPMIP10, OPA1, CHDH, SGO1, NDUFS6, ANK1, SPSB2, ACO2,
TAF6L, FLYWCH2, ALG14, DNAJC13, PCDHB11, SAMD3, PSAT1, LRRC26, GPCPD1, STIM1, RPS6, KYAT1, SFRP2, PPAT, ACYP2, TBC1D10B, MDFIC, ADRA2A, PNPLA3, ZYX, CSRP2, CPVL, SLC25A45, ECHS1, NECTIN4,
VSX1, GLE1, GJD2, TRIM38, OAZ2, COL14A1, CREM, LTB, CMC2, ACTG2, SPEF1, ORC1, FCHSD2, ADAMTSL5, KIF22, IP6K3, CFAP184, HYAL2, CIMAP1C, SLC45A4, RFX1, ST3GAL3, EPC2, GTF3C1, CCRL2,
NDUFA12, STAT1, ADH7, SHMT2, DGLUCY, SF3B4, CTNNAL1, PFDN2, SLC7A14, OARD1, SERPINA12, TRIM68, ETAA1, ELP5, PGLYRP2, DACH2, ADAM28, ECSIT, NEK4, MRGPRX2, EMILIN2, OCSTAMP, NUDT2, ANKH, LMO1,
TMIE, CPN2, LAP3, SSTR3, SLC2A9, PPP4R1, PCOLCE2, ISG15, SLC36A1, EGF, GPR84, PARD3B, NUAK1, XAF1, EPRS1, TNNI1, VWF, C3orf62, SLC2A5, APLP1, MTHFD2, MRPL45, HSD17B13, NPC1, RAB13,
CYP1A2, SPATA13, EMG1, KCNH2, MMP1, MANBAL, CARHSP1, SERPINA6, MRPL39, HAGHL, DPM3, PDHB, HDAC9, SAT1, OR11A1

Low expression (752):
DTL, TCEANC, GPR3, CBFB, OR8D4, CRIP3, FAM124A, AMPD1, GALNT15, MIXL1, GABRG3, PCDHGB4, KCNG3, SLC35D1, MAP3K19, GPR33, KL, RFX6, AWAT1, MYO1H, PSMD8, COL4A1, FER1L5, ADAMTSL1, SMAGP,
H2AC15, ADAM32, SLC16A5, DZIP3, HFM1, DEUP1, SLC39A1, AMN1, C12orf57, STRA13, HPCAL4, SAR1A, YPEL1, MAP3K5, CBR4, LAX1, PCDHGA3, DUSP2, GAS2L1, RECQL4, UCHL5, CLEC4G, AP3B1, MRO, INS,
TXLNB, CCDC138, BIN3, SLA2, CDH12, ARGLU1, CFAP97, KAT2A, ALOX12, SEMA3G, SLC46A2, RYBP, ACSS1, FOXC1, ZNF608, DCLRE1A, PCDHA6, SNX31, MARCHF9, HEXA, FSHR, CNOT10, RCN1, AP1S3, GAS2L3,
SSMEM1, GTF3C4, OR2T6, UHRF2, SCML4, FAM227A, MYO1E, FAM53C, TTLL6, RPRM, DXO, SURF6, MPP7, ACKR2, SLC12A4, CPNE7, NUMBL, PCDHGB2, GNG12, UTP18, RRAS2, POLQ, ASTN1, SNTA1, NMRAL1,
C17orf67, NRARP, C11orf96, PALM3, KCTD20, DIPK1C, TBC1D1, TNNT2, TCF20, ATXN7L1, ARL4A, ANKRD46, SYCP1, CPSF6, DNAJC17, SEC14L3, SPINK8, MYL1, ZFP28, MRPL11, SYNPO, PREX1, MFSD11, FOXF2, RNF215,
TMEM139, SUSD4, MSX1, SNRNP40, TVP23B, CYBB, SEPTIN5, RABGAP1, TDO2, NACC1, ASAH1, SLURP1, OSR2, ITCH, SLC9A4, TEX11, EGLN1, C9orf40, FSIP1, CTDSPL, PRKG2, MAN1B1, TMEM237, KCNK7, CDK5,
PSME3IP1, DYNC2LI1, NLGN2, DPEP2, KDM6A, STUM, PPIC, C1QTNF9B, PSME1, SPOPL, MIER2, SLC25A44, ISM1, FAM161A, EVA1B, ANKRD6, OTOG, ANKRD52, SARAF, FBXL19, COL9A3, SYT16, FGD5, SEMA6C, PDE7B,
CFP, LTBP1, CCDC89, ERBIN, EGR3, DCTN4, PICK1, OSMR, KREMEN1, EPHA3, RBM44, ASIC2, SDAD1, DRC9, UCP1, COG4, PHACTR2, ARL13A, AK7, KYNU, IGF2R, LMTK3, TOLLIP, CA11, ARMC10,
CNST, SNAI3, EPHA6, MDM4, ZMYND8, CYP2C18, SFXN3, KRTCAP3, PRG2, CLCN1, PDCD4, SLAMF1, FAM217B, IL18RAP, HMGB4, MTCH1, PREX2, UBTF, PCDHGC4, GPR20, PCDHGB3, SREK1, GNRHR, HEG1, SLITRK6,
RAB12, GRIA1, HDGFL2, IGSF5, SNX33, TBC1D25, ZDHHC16, ALKBH8, ARSB, KRT84, SPG21, GDF1, CCDC90B, FCGBP, SAMD5, AASS, PRELID2, RB1, RAB28, TOR3A, KRT32, PCDHGB7, ANKRD34A, ENC1, SRA1,
NPEPL1, KCNA4, TET2, DDOST, SLC37A1, NLN, GABRB1, CEBPD, LOC102288414, ZNF688, ATP2B1, LEP, MESP2, STARD7, BPIFB4, FSTL4, NBEA, NCF2, ZMYM3, FUT9, QSOX2, REM1, C10orf53, C12orf60, SPHK2,
ENPP1, METTL3, MCOLN1, ACVR2B, TRPC3, AQP5, NGRN, NAGS, AJAP1, FJX1, GPR132, ZNF341, GNAI2, LURAP1, XRRA1, IGFBP4, ALG10, DPY19L3, ZNF277, HPS1, WDR77, ZFX, PPY, CD300LF, MEAF6,
SLX9, RRP15, RGN, ADGRD1, CLMN, PCDHGB1, FGF13, IPO5, MAN1C1, TERB1, CEBPE, CARD19, PJVK, CDK5RAP3, NELL2, PLA2G4F, GREB1L, SMTNL2, TMEM68, GHDC, SLC35F1, IL10RA, NEUROG2, FXYD7, ADORA2A,
EFNA2, EPHX3, DUSP9, NWD2, BHLHE23, LFNG, ARAP2, MAST4, PHETA2, MPIG6B, LRR1, FOXN2, TSSC4, ZW10, ZNF292, UBA2, CNOT8, PTPN5, FAM81B, ID2, CYC1, RCVRN, PRDM14, RUSF1, JPT2,
CLTRN, ARHGEF39, INTS15, SLC39A6, PXMP2, H2AC4, ABHD15, SRI, ZNF428, INTS14, WASF1, TOB1, PIBF1, HAO2, CRTC3, CDIPT, CHERP, IFIT2, ACMSD, RBFOX2, HNRNPR, MRPL27, SP2, SLC35F3, LARGE1,
PIRT, NLGN1, CHST11, NT5M, MPHOSPH10, LMBRD2, B3GALNT2, PCDHGA4, CENPO, PLEKHH2, SPRYD7, SLCO6A1, KLF6, TSLIG2, ADAM29, CCDC117, OR5J2, FLVCR1, ALPL, CKAP2, PPP1R3B, FRAS1, PCSK2, HEY1, SIPA1L1,
SPATA25, HNRNPF, SHISA2, SCIN, CSNK2A2, SIX5, REG1B, PRSS57, CNTNAP3, OR10A2, NHLRC2, ARL6IP5, NLGN3, MTA1, PRRG3, DRD1, PPP1R12A, LAMP3, RTN1, C1orf21, TRIM11, RPRD1A, TRIO, SUPT5H, OR1J1,
GLCE, RAP1B, PGC, FAM167A, SH2B1, FSD2, TMEM217, CLDN22, CPNE5, DUSP6, SULF1, NTN4, PEX7, PPP1R11, GSTM1, PEX11A, MEGF10, ZER1, DNAH9, AP1G1, HYOU1, ANKS1B, PPP4R3B, TCP11X2, BCL3,
SIL1, RNFT2, CLK4, PEX26, TAF6, NPAS2, GLI2, DTX2, MARVELD1, CYLD, SH2D6, GORASP2, PTX4, STAG3, RGS12, NR3C1, GNL3L, PTCRA, DNAL1, PRPSAP2, CNEP1R1, ARL11, DDX11, H2AZ2, PDX1,
BTG2, MACO1, LBX1, DAGLA, ZNF597, FLRT3, MSH3, NRXN1, GNB4, FAM117B, BCL9, GIGYF1, SNAP29, CRY1, SPINT2, PCDHB1, ZNF182, NUS1, TMEM47, PAQR6, ZC4H2, BRMS1, PNISR, SSR4, ACP3,
NPNT, HSD17B14, PRF1, PTPRA, BPIFA3, ABTB1, HIC1, GPRASP1, ALDH4A1, HGS, CSRNP3, HPSE2, CDHR1, UTP15, PSD2, RNH1, TSPAN13, AGAP2, BRCC3, OTUD4, KMT2C, ALAS2, CCDC177, ZBTB7C, RBM15,
TMEM108, ANXA7, C6orf163, ZNRF1, TP73, SERGEF, SACK1C, PLEKHA5, GOLGA2, NT5DC3, WDCP, ECRG4, MAPK4, PCDHAC1, ARPC5, DUS4L, GPC4, LACC1, ZNF488, LAMA4, GLDC, FUCA1, CHCHD4, NKPD1, RMDN1,
ADAMTS10, PHF13, POLI, PARVB, YES1, C16orf96, PCDHGB6, SEPTIN12, RDH10, SLITRK3, MSGN1, VANGL1, SESTD1, FBXL3, STK38, MRPL40, DTX1, LYSMD4, CNOT3, TECTA, COG7, PPIL6, SEC24D, LY6G5B, JADE2,
GRB14, WDR73, NAT8, TBX4, GPA33, TMEM190, CFAP141, DTX3, PDSS1, PPP3CC, MIDN, HIPK2, SH3RF1, BLVRB, CTRC, NOP58, PCOLCE, HELZ, STOX2, TJP1, ANAPC7, OR4K2, SETX, ARNT2, OR1I1,
LDLRAD4, C8orf76, TRIM40, KBTBD12, TULP3, RBBP4, CABLES1, CDC42SE2, LDHA, GPT2, CWC22, DRC1, ARFGAP2, ACTR1B, STON2, MIEF1, BBOF1, IFI16, ZCCHC18, DNM1, PHF3, GM2A, EIF5A, CCN1, IL7R,
USP31, GRM7, SERAC1, ADCY5, SYT9, FAT3, COQ4, CCDC47, KDM2A, BTG1, SLCO2A1, CPSF1, RNF7, TWIST2, TMX1, FMN1, SDHB, PHF2, TTYH3, OPN3, ELF1, PDZRN4, DAO, SAFB, UBE2B,
THRB, BEX4, SLC16A2, FBXL16, ZBTB10, PRPF38B, CSTF3, CACNA1D, RBL2, DNTTIP1, SLC30A7, GPRIN1, TRPV1, FAM229B, NPY, UTP25, NPVF, TRUB2, ZDHHC14, HUS1, DDX6, ZC3H11A, VSIG8, HMX3, GEN1,
GNG10, SYCE2, MATK, CDH15, PRPH2, EPG5, ARHGAP20, PBX2, HM13, PDGFC, S1PR4, OR4K1, PNLIPRP2, GREM2, TET1, PRKX, FEM1B, CHAC1, MC3R, NEDD8, FAF2, CCDC134, ARID1B, SRARP, ADNP,
ADGRL3, GPR50, ZNF76, GARNL3, RTTN, SLC1A5, SLC35D3, SBF2, PPP1R2, NCOA3, OR6A2, OTUB2, TBC1D12, SETDB1, SGIP1, WSB2, SPATA24, COMMD3-BMI1, FAM181B, PSD, LYAR, ZWINT, SPACA1, PNMA3, RPL17,
DPEP3, SLC22A13, LOC100652824, F13A1, HPGDS, EPS8L2, NFIA, RBM5, SESN2, CXCR1, TFCP2L1, GLIPR2, ERGIC1, GJA5, MEIOB, BBX, LY86, AVL9, MED26, DNAAF6, RHBG, YBX3, GRB2, PTPRT, OPHN1,
TYRP1, PCGF1
